# NR2E3

Organism: Homo sapiens
Source: miEAA, TransmiR Transcription factors precursor

microRNAs (2):
- hsa-mir-4485
- hsa-mir-12136
